microRNA set: GO0006361 transcription initiation from rna polymerase i promoter
Species: Homo sapiens
Database: miEAA, miRWalk GO mature

microRNAs (46):
- hsa-miR-34a-5p
- hsa-miR-328-3p
- hsa-miR-215-5p
- hsa-miR-320b
- hsa-miR-92a-3p
- hsa-miR-181b-5p
- hsa-miR-26a-5p
- hsa-miR-15a-5p
- hsa-miR-100-5p
- hsa-miR-17-5p
- hsa-miR-342-3p
- hsa-miR-25-3p
- hsa-miR-192-5p
- hsa-miR-19a-3p
- hsa-miR-760
- hsa-miR-10a-5p
- hsa-miR-186-5p
- hsa-miR-30a-5p
- hsa-miR-1226-3p
- hsa-miR-484
- hsa-miR-1301-3p
- hsa-miR-132-3p
- hsa-miR-18a-3p
- hsa-miR-1-3p
- hsa-miR-98-5p
- hsa-miR-16-5p
- hsa-miR-99a-5p
- hsa-miR-615-3p
- hsa-miR-19b-3p
- hsa-miR-155-5p
- hsa-let-7b-5p
- hsa-miR-181a-5p
- hsa-miR-324-3p
- hsa-miR-423-3p
- hsa-miR-32-5p
- hsa-miR-106b-5p
- hsa-miR-122-5p
- hsa-miR-93-5p
- hsa-miR-483-5p
- hsa-miR-33a-5p
- hsa-miR-124-3p
- hsa-miR-191-5p
- hsa-miR-374a-3p
- hsa-miR-26b-5p
- hsa-miR-30d-5p
- hsa-miR-365a-3p
